Gene list: Vitamin E
Species: Homo sapiens
Database: Harmonizome dataset CTD Gene-Chemical Interactions
Description: A chromanol that is chroman-6-ol which is substituted at position 2 by a methyl group and (also at position 2) either a saturated or a triply-unsaturated hydrocarbon chain consisting of three isoprenoid units. (Chemical Entities of Biological Interest Ontology, CHEBI_33234)
Link: http://ctdbase.org/detail.go?type=chem&acc=D014810
Set type: chemical
Association: gene-chemical associations by manual literature curation
Measurement: association by literature curation

Genes (112):
ACHE, AKT1, ALB, ALOX5, APOA1, APOB, APP, AQP4, ATF2, BAX, BCHE, BCL2, BCO1, BECN1, BIRC2, BIRC3, BIRC5, CASP3, CASP9, CAT, CAV1, CAVIN1, CCL2, CCND1, CD86,
CDKN1B, CEBPA, CKM, CLU, CR2, CRP, CTF1, CXCL8, CYCS, CYP11A1, CYP11B2, CYP2E1, DIABLO, EEF2, ELK1, F2, F3, FOXA2, FSHB, G6PD, GCLC, GFAP, GGT1, GPX1, GSK3B,
GSR, HBA1, HIF1A, HMOX1, HPRT1, HRAS, HSPA5, HTRA2, ICAM1, IFNG, IGF1R, IL10, IL1B, IL2, IL4, IL6, IRS1, JUN, LAMP2, LCMT2, LHB, MAP3K1, MAPK1, MAPK3, MAPK8,
MAPT, NFE2L2, NFKBIA, NKX2-1, NOS2, NOS3, NOTCH4, ODC1, PARP1, PCNA, PLAT, PON1, PON2, PON3, PRL, PTGS2, RAF1, RELA, S100B, SELE, SERPINE1, SFTPB, SLC11A2, SLC2A4, SOD1,
SOD2, TBC1D4, TGFB1, TJP1, TNF, TP53, TSHB, TTPA, UROD, VCAM1, VEGFA, XIAP
